Organism: Homo sapiens
Source: Probes & Drugs

Targets (21):
- HPGD (15-hydroxyprostaglandin dehydrogenase): biochemical pActivity 5.05
- ALDH1A1 (aldehyde dehydrogenase 1 family member A1): biochemical pActivity 5.45
- AMPC: biochemical pActivity 4.65
- SMN1 (survival of motor neuron 1, telomeric): biochemical pActivity 4.7
- MAPT (microtubule associated protein tau): biochemical pActivity 4.65
- FFP: biochemical pActivity 5.5
- HSD17B10 (hydroxysteroid 17-beta dehydrogenase 10): biochemical pActivity 5.2
- NPSR1 (neuropeptide S receptor 1): biochemical pActivity 5.7
- KDM4E (lysine demethylase 4E): biochemical pActivity 4.78
- FBXO3 (F-box protein 3): biochemical pActivity 5.45
- GAA (alpha glucosidase): biochemical pActivity 5.1
- PKM (pyruvate kinase M1/2): biochemical pActivity 4.8
- NFKB2 (nuclear factor kappa B subunit 2): biochemical pActivity 5.69
- NPC1 (NPC intracellular cholesterol transporter 1): biochemical pActivity 5.68
- ATG4B (autophagy related 4B cysteine peptidase): biochemical pActivity 4.29; cellular pActivity 4.29
- NFKB1 (nuclear factor kappa B subunit 1): biochemical pActivity 5.69
- RELA (RELA proto-oncogene, NF-kB subunit): biochemical pActivity 5.69
- RORC (RAR related orphan receptor C): biochemical pActivity 5.45
- TP53 (tumor protein p53): biochemical pActivity 4.75
- PHKA2 (phosphorylase kinase regulatory subunit alpha 2): biochemical pActivity 5.0
- RAB9A (RAB9A, member RAS oncogene family): biochemical pActivity 5.55

Compound: NSC 185058
